Organism: Homo sapiens
Source: Human Phenotype Ontology gene annotations

Genes with this phenotype in their diseases (14):
- ANO5 (anoctamin 5): Distal anoctaminopathy (ORPHA:399096, frequent)
- CD40LG (CD40 ligand): hyper-IgM syndrome type 1 (OMIM:308230, 1/1)
- CRPPA (CDP-L-ribitol pyrophosphorylase A): ISPD-related limb-girdle muscular dystrophy R20 (ORPHA:352479, frequent)
- DPM3 (dolichyl-phosphate mannosyltransferase subunit 3, regulatory): muscular dystrophy-dystroglycanopathy type B15 (OMIM:618992, 1/1)
- FDX2 (ferredoxin 2): mitochondrial myopathy, episodic, with optic atrophy and reversible leukoencephalopathy (OMIM:251900, 1/1)
- LAMA2 (laminin subunit alpha 2): Laminin subunit alpha 2-related congenital muscular dystrophy (ORPHA:258, very frequent)
- LMNA (lamin A/C): Emery-Dreifuss muscular dystrophy 2, autosomal dominant (OMIM:181350, 16/31)
- LPIN1 (lipin 1): Genetic recurrent myoglobinuria (ORPHA:99845, very frequent)
- MT-CO1 (mitochondrially encoded cytochrome c oxidase I): Genetic recurrent myoglobinuria (ORPHA:99845, very frequent)
- MT-CO3 (mitochondrially encoded cytochrome c oxidase III): Genetic recurrent myoglobinuria (ORPHA:99845, very frequent)
- OBSCN (obscurin, cytoskeletal calmodulin and titin-interacting RhoGEF): Genetic recurrent myoglobinuria (ORPHA:99845, very frequent)
- POPDC3 (popeye domain cAMP effector 3): muscular dystrophy, limb-girdle, autosomal recessive 26 (OMIM:618848)
- PYGM (glycogen phosphorylase, muscle associated): Glycogen storage disease due to muscle glycogen phosphorylase deficiency (ORPHA:368, very frequent)
- SNUPN (snurportin 1): muscular dystrophy, limb-girdle, autosomal recessive 29 (OMIM:620793, 20/22)

Phenotype: Highly elevated creatine kinase
An increased CPK level between 4X and 50X above the upper normal level.
Identifier: HP:0030234
Synonyms: Highly elevated CPK; Highly elevated creatine phosphokinase; Highly elevated serum CK; Highly elevated serum CPK; Highly elevated serum phosph-CK
Parent terms: is a Elevated circulating creatine kinase activity
